Organism: Homo sapiens
Source: Harmonizome dataset PFOCR Pathway Figure Associations 2023
Set type: pathway

Genes (12):
- AKT1 (AKT serine/threonine kinase 1)
- AKT2 (AKT serine/threonine kinase 2)
- E2F1 (E2F transcription factor 1)
- FOXM1 (forkhead box M1)
- FOXO1 (forkhead box O1)
- IRS1 (insulin receptor substrate 1)
- IRS2 (insulin receptor substrate 2)
- MDM2 (MDM2 proto-oncogene)
- PDX1 (pancreatic and duodenal homeobox 1)
- SMAD2 (SMAD family member 2)
- SMAD3 (SMAD family member 3)
- SMAD4 (SMAD family member 4)

Gene list: PMC2630373__F1
Regulation of G1/S transition by growth factor (insulin and IGF-I) signaling in Beta-cells (Pathway Figure Optical Character Recognition, )
Study: PMC2630373
Link: https://pfocr.wikipathways.org/figures/PMC2630373__F1.html
